# difluprednate

Organism: Homo sapiens
Source: DSigDB
Evidence: approved drug, ChEMBL activity

Targets (1):
- NPSR1 (neuropeptide S receptor 1): Potency 2511.9 nM
